microRNA set: mmu-miR-6240
Species: Mus musculus
Database: miEAA, NPInter mature

microRNAs (1):
mmu-miR-1949
